# meiotic cell cycle process involved in oocyte maturation (GO:1903537)

Organism: Mus musculus
Source: miEAA, GO Annotations indirect mature

microRNAs (12):
mmu-miR-677-5p mmu-miR-706 mmu-miR-431-5p mmu-miR-1933-3p mmu-miR-324-3p mmu-miR-335-3p mmu-miR-543-3p mmu-miR-105 mmu-miR-135b-5p mmu-miR-135a-5p mmu-miR-3074-2-3p mmu-miR-669e-5p
